# Systolic Pressure

Organism: Homo sapiens
Source: Enrichr library DisGeNET
Set type: genes associated with a disease
Resource: https://www.disgenet.org

Genes (117):
PPP2R5E SH2B3 SUGP1 ITGA11 CABCOCO1 KLHL32 BORCS7 ENPEP BAG6 PRKD3 RPS6KA2 LRP1B LIPC ARHGAP24 CNTN4 TNXB RAPSN FRMD3 PLEKHG1 TTYH2 PINX1 NEDD8 ARL3 CELA2A ZCCHC8
ATP2B1 SLC30A3 ABHD17C EBF2 ZNF831 LYN MCF2L CERT1 MKLN1 GCKR NEDD8-MDP1 CACNA1D ARL15 CASC15 LRP2 FTO SIPA1L2 OR9Q1 MTHFR PIBF1 CDH13 TARID ITPK1 SOX6 SLC39A8
HIPK2 PRKG2 NPR3 STK3 SEMA5B HFE TFAP2D CRK FERMT2 CERS5 ACOX1 TMEM161B CCDC141 FRY SYNJ2BP SIK3 CSK HOXA3 WBP1L NADK FGF5 INSR SEPTIN9 HECTD4 RGL3
EPHA6 BAZ1B CACNB2 CYP17A1 MECOM PLCD3 BORCS7-ASMT CDH18 SYNJ2BP-COX16 FOXP2 GPR20 MAML3 FES OPCML GOSR2 CFDP1 PLEKHA7 ZFAT ZFHX3 ARSJ POLK TRAPPC9 NT5C2 PLCG1 CAPZA1
PLCE1 TCF7L2 PRDM6 ZNF318 FADS1 ULK4 WFDC1 LINC00327 FHIT ARHGAP42 FBN2 PDE3A CASZ1 ANLN ADARB2 MAPT-AS1 ZSWIM7
